Structure: early tubule (part 2 of 2)
Species: Mus musculus
Database: Alliance of Genome Resources curated wild-type expression
Identifier: EMAPA:28500
Parent terms: part of renal cortex
Child terms with annotated genes: renal vesicle (193); comma-shaped body (168); s-shaped body (370)
Aspect: anatomical structure

Genes expressed here, continued:
- Pcgf1: (TS23, RNA in situ)
- Pcgf2: (TS23, RNA in situ)
- Pcgf3: (TS23, RNA in situ)
- Pde8a: (TS23, RNA in situ)
- Pdgfa: (TS23, RNA in situ)
- Pdlim5: (TS23, RNA in situ)
- Pelo (pelota mRNA surveillance and ribosome rescue factor): (TS23, RNA in situ)
- Per1: (TS23, RNA in situ)
- Pex5: (TS23, RNA in situ)
- Pgf: (TS23, RNA in situ)
- Pglyrp1: (TS23, RNA in situ)
- Pgr: (TS23, RNA in situ)
- Pgrmc1 (progesterone receptor membrane component 1): (TS23, RNA in situ)
- Phc1: (TS23, RNA in situ)
- Phf1: (TS23, RNA in situ)
- Phf10: (TS23, RNA in situ)
- Phf12: (TS23, RNA in situ)
- Phf14: (TS23, RNA in situ)
- Phf2: (TS23, RNA in situ)
- Phf23: (TS23, RNA in situ)
- Phf3: (TS23, RNA in situ)
- Phip: (TS23, RNA in situ)
- Phtf1: (TS23, RNA in situ)
- Pias1: (TS23, RNA in situ)
- Pias3: (TS23, RNA in situ)
- Pias4: (TS23, RNA in situ)
- Pja1: (TS23, RNA in situ)
- Pkhd1l1: (TS23, RNA in situ)
- Pkig: (TS23, RNA in situ)
- Pknox1: (TS23, RNA in situ)
- Plag1: (TS23, RNA in situ)
- Plagl2: (TS23, RNA in situ)
- Plekha1: (TS26, RNA in situ)
- Pogz: (TS23, RNA in situ)
- Pole3: (TS23, RNA in situ)
- Polr1e: (TS23, RNA in situ)
- Polr1h: (TS23, RNA in situ)
- Polr2i: (TS23, RNA in situ)
- Polr2m: (TS23, RNA in situ)
- Polr3k: (TS23, RNA in situ)
- Porcn: (TS23, RNA in situ)
- Pou2f1: (TS23, RNA in situ)
- Pou3f1: (TS23, RNA in situ)
- Pou3f2: (TS23, RNA in situ)
- Pou3f3: (TS23, RNA in situ)
- Pou6f1: (TS23, RNA in situ)
- Ppard: (TS23, RNA in situ)
- Ppp1r14b: (TS23, RNA in situ)
- Ppp2ca: (TS23, RNA in situ)
- Ppp2cb: (TS23, RNA in situ)
- Ppp2r1b: (TS23, RNA in situ)
- Prdm15: (TS23, RNA in situ)
- Prdm5: (TS23, RNA in situ)
- Preb: (TS23, RNA in situ)
- Prkce: (TS23, RNA in situ)
- Prr5l: (TS26, RNA in situ)
- Prrx1: (TS23, RNA in situ)
- Prrx2: (TS23, RNA in situ)
- Prss23: (TS23, RNA in situ)
- Psenen (presenilin enhancer gamma secretase subunit): (TS23, RNA in situ)
- Psmd14: (TS23, RNA in situ)
- Ptch1: (TS27, RNA in situ)
- Pygo1: (TS23, RNA in situ)
- Qrich1: (TS23, RNA in situ)
- Rabgef1: (TS23, RNA in situ)
- Rabl3 (RAB, member RAS oncogene family-like 3): (TS23, RNA in situ)
- Rad18 (RAD18 E3 ubiquitin protein ligase): (TS23, RNA in situ)
- Rag1: (TS23, RNA in situ)
- Rai14: (TS23, RNA in situ)
- Rara: (TS23, RNA in situ)
- Rax: (TS23, RNA in situ)
- Rbbp5: (TS23, RNA in situ)
- Rbm4: (TS23, RNA in situ)
- Rbpj: (TS23, RNA in situ)
- Rcbtb1: (TS23, RNA in situ)
- Rcor3: (TS23, RNA in situ)
- Rela: (TS23, RNA in situ)
- Rem1 (rad and gem related GTP binding protein 1): (TS23, RNA in situ)
- Repin1: (TS23, RNA in situ)
- Rere: (TS23, RNA in situ)
- Rest (RE1-silencing transcription factor): (TS23, RNA in situ)
- Rfc1: (TS23, RNA in situ)
- Rfng: (TS23, RNA in situ)
- Rfx1: (TS23, RNA in situ)
- Rfx3: (TS23, RNA in situ)
- Rhox9: (TS23, RNA in situ)
- Ring1: (TS23, RNA in situ)
- Rlf: (TS23, RNA in situ)
- Rlim (ring finger protein, LIM domain interacting): (TS23, RNA in situ)
- Rnf10: (TS23, RNA in situ)
- Rnf11: (TS23, RNA in situ)
- Rnf111: (TS23, RNA in situ)
- Rnf114 (ring finger protein 114): (TS23, RNA in situ)
- Rnf115: (TS23, RNA in situ)
- Rnf128: (TS23, RNA in situ)
- Rnf138: (TS23, RNA in situ)
- Rnf14: (TS23, RNA in situ)
- Rnf146: (TS23, RNA in situ)
- Rnf149: (TS23, RNA in situ)
- Rnf180: (TS23, RNA in situ)
- Rnf185 (ring finger protein 185): (TS23, RNA in situ)
- Rnf19a: (TS23, RNA in situ)
- Rnf2: (TS23, RNA in situ)
- Rnf20: (TS23, RNA in situ)
- Rnf220: (TS23, RNA in situ)
- Rnf24: (TS23, RNA in situ)
- Rnf26: (TS23, RNA in situ)
- Rnf32: (TS23, RNA in situ)
- Rnf34: (TS23, RNA in situ)
- Rnf4: (TS23, RNA in situ)
- Rnf40 (ring finger protein 40): (TS23, RNA in situ)
- Rnf41: (TS23, RNA in situ)
- Rnf43: (TS23, RNA in situ)
- Rnf44: (TS23, RNA in situ)
- Rnf5: (TS23, RNA in situ)
- Rnf6: (TS23, RNA in situ)
- Rnf7: (TS23, RNA in situ)
- Robo1: (TS23, RNA in situ)
- Rock2: (TS23, RNA in situ)
- Rpsa: (TS23, RNA in situ)
- Rreb1: (TS23, RNA in situ)
- Rtn4: (TS23, RNA in situ)
- Runx1: (TS23, RNA in situ)
- Runx2: (TS23, RNA in situ)
- Runx3: (TS23, RNA in situ)
- Rybp (RING1 and YY1 binding protein): (TS23, RNA in situ)
- Sall1: (TS23, RNA in situ)
- Sap18: (TS23, RNA in situ)
- Sap30bp: (TS23, RNA in situ)
- Sart1: (TS23, RNA in situ)
- Satb2: (TS23, RNA in situ)
- Scarb2: (TS23, RNA in situ)
- Schip1: (TS23, RNA in situ)
- Scx: (TS23, RNA in situ)
- Sdc1: (TS23, RNA in situ) PMID:1644217
- Sdc4 (syndecan 4): (TS23, RNA in situ)
- Sdcbp: (TS23, RNA in situ)
- Sdhd (succinate dehydrogenase complex, subunit D, integral membrane protein): (TS26, RNA in situ)
- Sel1l: (TS23, RNA in situ)
- Sema3b: (TS23, RNA in situ)
- Sema3c: (TS23, RNA in situ)
- Sema4f: (TS23, RNA in situ)
- Sema5a: (TS23, RNA in situ)
- Sema6c: (TS23, RNA in situ)
- Sertad2: (TS23, RNA in situ)
- Sf1: (TS23, RNA in situ)
- Sf3a2: (TS23, RNA in situ)
- Sh3rf1: (TS23, RNA in situ)
- Sharpin: (TS23, RNA in situ)
- Sim1: (TS26, RNA in situ)
- Sin3a: (TS23, RNA in situ)
- Sin3b: (TS23, RNA in situ)
- Six4: (TS23, RNA in situ)
- Six5 (sine oculis-related homeobox 5): (TS23, RNA in situ)
- Slit1: (TS23, RNA in situ)
- Smad2: (TS23, RNA in situ)
- Smad3: (TS23, RNA in situ)
- Smad4: (TS23, RNA in situ)
- Smad7 (SMAD family member 7): (TS23, RNA in situ)
- Smarca4: (TS23, RNA in situ)
- Smarca5: (TS23, RNA in situ)
- Smarcal1: (TS23, RNA in situ)
- Smarcb1: (TS23, RNA in situ)
- Smarcc1: (TS23, RNA in situ)
- Smarcd1: (TS23, RNA in situ)
- Smarcd2: (TS23, RNA in situ)
- Smarce1 (SWI/SNF related BAF chromatin remodeling complex subunit E1): (TS23, RNA in situ)
- Smndc1: (TS23, RNA in situ)
- Smurf1: (TS23, RNA in situ)
- Smurf2 (SMAD specific E3 ubiquitin protein ligase 2): (TS23, RNA in situ)
- Snap91: (TS23, RNA in situ)
- Snapc2: (TS23, RNA in situ)
- Snapc4: (TS23, RNA in situ)
- Snapc5: (TS23, RNA in situ)
- Sncaip (synuclein, alpha interacting protein (synphilin)): (TS23, RNA in situ)
- Snf8: (TS23, RNA in situ)
- Snw1 (SNW domain containing 1): (TS23, RNA in situ)
- Snx5: (TS23, RNA in situ)
- Sox13: (TS23, RNA in situ)
- Sox15: (TS23, RNA in situ)
- Sox18: (TS23, RNA in situ)
- Sox30: (TS23, RNA in situ)
- Sox4: (TS23, RNA in situ)
- Sox6: (TS23, RNA in situ)
- Sox7: (TS23, RNA in situ)
- Sp1: (TS23, RNA in situ)
- Sp2: (TS23, RNA in situ)
- Sp3: (TS23, RNA in situ)
- Sp6: (TS23, RNA in situ)
- Sparc: (TS23, RNA in situ)
- Sphk2: (TS23, RNA in situ)
- Sppl2a (signal peptide peptidase like 2A): (TS23, RNA in situ)
- Spryd4: (TS23, RNA in situ)
- Sqstm1: (TS23, RNA in situ)
- Sra1: (TS23, RNA in situ)
- Srebf1: (TS23, RNA in situ)
- Srebf2: (TS23, RNA in situ)
- Srf: (TS23, RNA in situ)
- Ssr1: (TS23, RNA in situ)
- Ssr3 (signal sequence receptor, gamma): (TS23, RNA in situ)
- Ssrp1: (TS23, RNA in situ)
- Sst: (TS23, RNA in situ)
- St3gal6: (TS23, RNA in situ)
- Stab1: (TS23, RNA in situ)
- Stab2: (TS23, RNA in situ)
- Stard4: (TS23, RNA in situ)
- Stat3: (TS23, RNA in situ)
- Stat4: (TS23, RNA in situ)
- Stc2: (TS23, RNA in situ)
- Stmn2: (TS23, RNA in situ)
- Sub1: (TS23, RNA in situ)
- Sult1d1: (TS23, RNA in situ)
- Supt4a: (TS23, RNA in situ)
- Supt5: (TS23, RNA in situ)
- Supt6: (TS23, RNA in situ)
- Suv39h1: (TS23, RNA in situ)
- Tab1: (TS23, RNA in situ)
- Tacc2: (TS23, RNA in situ)
- Tacc3: (TS23, RNA in situ)
- Taf1 (TATA-box binding protein associated factor 1): (TS23, RNA in situ)
- Taf11: (TS23, RNA in situ)
- Taf15: (TS23, RNA in situ)
- Taf4b: (TS23, RNA in situ)
- Taf5l: (TS23, RNA in situ)
- Taf6: (TS23, RNA in situ)
- Taf7: (TS23, RNA in situ)
- Taf9: (TS23, RNA in situ)
- Tbl3: (TS23, RNA in situ)
- Tbp: (TS23, RNA in situ)
- Tbx1: (TS23, RNA in situ)
- Tbx10: (TS23, RNA in situ)
- Tbx15: (TS23, RNA in situ)
- Tbx19: (TS23, RNA in situ)
- Tbx21: (TS23, RNA in situ)
- Tbx5: (TS23, RNA in situ)
- Tbx6 (T-box 6): (TS23, RNA in situ)
- Tcea2: (TS23, RNA in situ)
- Tcf12: (TS23, RNA in situ)
- Tcf20: (TS23, RNA in situ)
- Tcf21: (TS23, RNA in situ)
- Tcf23: (TS23, RNA in situ)
- Tcf25: (TS23, RNA in situ)
- Tcf3: (TS23, RNA in situ)
- Tcf4: (TS23, RNA in situ)
- Tcf7l1: (TS23, RNA in situ)
- Tcf7l2: (TS23, RNA in situ)
- Tead1: (TS23, RNA in situ)
- Tead2: (TS23, RNA in situ)
- Tead4: (TS23, RNA in situ)
- Tes: (TS23, RNA in situ)
- Tfam: (TS23, RNA in situ)
- Tfap2a: (TS23, RNA in situ)
- Tfap2b: (TS23, RNA in situ)
- Tfap2d: (TS23, RNA in situ)
- Tfap4: (TS23, RNA in situ)
- Tfcp2 (transcription factor CP2): (TS23, RNA in situ)
- Tfdp1: (TS23, RNA in situ)
- Tfe3: (TS23, RNA in situ)
- Tfeb: (TS23, RNA in situ)
- Tgif1 (TGFB-induced factor homeobox 1): (TS23, RNA in situ)
- Tgif2: (TS23, RNA in situ)
- Tgif2lx1: (TS23, RNA in situ)
- Thap4: (TS23, RNA in situ)
- Thap7: (TS23, RNA in situ)
- Thrap3: (TS23, RNA in situ)
- Ticam1: (TS23, RNA in situ)
- Tigd5: (TS23, RNA in situ)
- Timm10: (TS23, RNA in situ)
- Timm8a1: (TS23, RNA in situ)
- Timm8b: (TS23, RNA in situ)
- Timm9: (TS23, RNA in situ)
- Tlx1 (T cell leukemia, homeobox 1): (TS23, RNA in situ)
- Tmem37: (TS23, RNA in situ)
- Tmem68: (TS23, RNA in situ)
- Tnfaip3 (tumor necrosis factor, alpha-induced protein 3): (TS23, RNA in situ)
- Tnfrsf12a: (TS23, RNA in situ)
- Tnfrsf21: (TS23, RNA in situ)
- Tomm6: (TS23, RNA in situ)
- Traf2: (TS23, RNA in situ)
- Traf3: (TS23, RNA in situ)
- Traf5: (TS23, RNA in situ)
- Traip: (TS23, RNA in situ)
- Trak2: (TS23, RNA in situ)
- Trim12c (tripartite motif-containing 12C): (TS23, RNA in situ)
- Trim13: (TS23, RNA in situ)
- Trim16: (TS23, RNA in situ)
- Trim2: (TS23, RNA in situ)
- Trim24: (TS23, RNA in situ)
- Trim26: (TS23, RNA in situ)
- Trim27: (TS23, RNA in situ)
- Trim3: (TS23, RNA in situ)
- Trim30a: (TS23, RNA in situ)
- Trim32: (TS23, RNA in situ)
- Trim33: (TS23, RNA in situ)
- Trim35: (TS23, RNA in situ)
- Trim37: (TS23, RNA in situ)
- Trim39: (TS23, RNA in situ)
- Trim44: (TS23, RNA in situ)
- Trim47: (TS23, RNA in situ)
- Trim8: (TS23, RNA in situ)
- Trip12: (TS23, RNA in situ)
- Trip4: (TS23, RNA in situ)
- Trip6: (TS23, RNA in situ)
- Trp53: (TS23, RNA in situ)
- Trp53rkb: (TS23, RNA in situ)
- Tsc22d1 (TSC22 domain family, member 1): (TS26, RNA in situ); (TS23, RNA in situ)
- Tsc22d3: (TS23, RNA in situ)
- Tsc22d4: (TS23, RNA in situ)
- Tspan13: (TS23, RNA in situ)
- Tst: (TS23, RNA in situ)
- Ttf1: (TS23, RNA in situ)
- U2af1: (TS23, RNA in situ)
- Ube4b: (TS26, RNA in situ)
- Ubox5: (TS23, RNA in situ)
- Ubr7: (TS23, RNA in situ)
- Ubtf: (TS23, RNA in situ)
- Uhrf1: (TS23, RNA in situ)
- Uhrf2 (ubiquitin-like, containing PHD and RING finger domains 2): (TS23, RNA in situ)
- Uncx: (TS23, RNA in situ)
- Usf1: (TS23, RNA in situ)
- Usf2: (TS23, RNA in situ)
- Uty: (TS23, RNA in situ)
- Vegfa: (TS23, RNA in situ)
- Vezf1: (TS23, RNA in situ)
- Vps26b: (TS23, RNA in situ)
- Vps72: (TS23, RNA in situ)
- Wbp4: (TS23, RNA in situ)
- Wdfy2: (TS23, RNA in situ)
- Wiz (widely-interspaced zinc finger motifs): (TS23, RNA in situ)
- Wnt16: (TS23, RNA in situ)
- Wnt4: (TS23, RNA in situ); (TS23, RNA in situ) PMID:17452023; 1 more
- Wscd1: (TS26, RNA in situ)
- Wt1: (TS23, RNA in situ)
- Xiap (X-linked inhibitor of apoptosis): (TS23, RNA in situ)
- Yeats4: (TS23, RNA in situ)
- Zbtb1: (TS23, RNA in situ)
- Zbtb11 (zinc finger and BTB domain containing 11): (TS23, RNA in situ)
- Zbtb17: (TS23, RNA in situ)
- Zbtb18: (TS23, RNA in situ)
- Zbtb21: (TS23, RNA in situ)
- Zbtb22: (TS23, RNA in situ)
- Zbtb24: (TS23, RNA in situ)
- Zbtb25: (TS23, RNA in situ)
- Zbtb38 (zinc finger and BTB domain containing 38): (TS23, RNA in situ)
- Zbtb4: (TS23, RNA in situ)
- Zbtb40: (TS23, RNA in situ)
- Zbtb41: (TS23, RNA in situ)
- Zbtb43: (TS23, RNA in situ)
- Zbtb44 (zinc finger and BTB domain containing 44): (TS23, RNA in situ)
- Zbtb7a: (TS23, RNA in situ)
- Zbtb9: (TS23, RNA in situ)
- Zc3h3: (TS23, RNA in situ)
- Zc3h6: (TS23, RNA in situ)
- Zcchc14: (TS23, RNA in situ)
- Zdhhc16: (TS23, RNA in situ)
- Zdhhc2 (zinc finger, DHHC domain containing 2): (TS23, RNA in situ)
- Zfand5: (TS23, RNA in situ)
- Zfhx2: (TS23, RNA in situ)
- Zfhx3 (zinc finger homeobox 3): (TS23, RNA in situ)
- Zfp1: (TS23, RNA in situ)
- Zfp106: (TS23, RNA in situ)
- Zfp119a: (TS23, RNA in situ)
- Zfp12: (TS23, RNA in situ)
- Zfp13 (zinc finger protein 13): (TS23, RNA in situ)
- Zfp142: (TS23, RNA in situ)
- Zfp143: (TS23, RNA in situ)
- Zfp146: (TS23, RNA in situ)
- Zfp169: (TS23, RNA in situ)
- Zfp180: (TS23, RNA in situ)
- Zfp207 (zinc finger protein 207): (TS23, RNA in situ)
- Zfp212: (TS23, RNA in situ)
- Zfp213: (TS23, RNA in situ)
- Zfp24: (TS23, RNA in situ)
- Zfp260: (TS23, RNA in situ)
- Zfp263: (TS23, RNA in situ)
- Zfp27: (TS23, RNA in situ)
- Zfp275: (TS23, RNA in situ)
- Zfp277: (TS23, RNA in situ)
- Zfp281: (TS23, RNA in situ)
- Zfp282: (TS23, RNA in situ)
- Zfp292: (TS23, RNA in situ)
- Zfp3: (TS23, RNA in situ)
- Zfp318: (TS23, RNA in situ)
- Zfp319: (TS23, RNA in situ)
- Zfp322a: (TS23, RNA in situ)
- Zfp324: (TS23, RNA in situ)
- Zfp326: (TS23, RNA in situ)
- Zfp329: (TS23, RNA in situ)
- Zfp334: (TS23, RNA in situ)
- Zfp346: (TS23, RNA in situ)
- Zfp354b: (TS23, RNA in situ)
- Zfp358: (TS23, RNA in situ)
- Zfp369: (TS23, RNA in situ)
- Zfp36l1: (TS23, RNA in situ)
- Zfp382: (TS23, RNA in situ)
- Zfp384 (zinc finger protein 384): (TS23, RNA in situ)
- Zfp386: (TS23, RNA in situ)
- Zfp397: (TS23, RNA in situ)
- Zfp398: (TS23, RNA in situ)
- Zfp41: (TS23, RNA in situ)
- Zfp410: (TS23, RNA in situ)
- Zfp422: (TS23, RNA in situ)
- Zfp426: (TS23, RNA in situ)
- Zfp445: (TS23, RNA in situ)
- Zfp446: (TS23, RNA in situ)
- Zfp449: (TS23, RNA in situ)
- Zfp46: (TS23, RNA in situ)
- Zfp467 (zinc finger protein 467): (TS23, RNA in situ)
- Zfp472: (TS23, RNA in situ)
- Zfp51: (TS23, RNA in situ)
- Zfp513: (TS23, RNA in situ)
- Zfp521: (TS23, RNA in situ)
- Zfp523: (TS23, RNA in situ)
- Zfp526: (TS23, RNA in situ)
- Zfp532: (TS23, RNA in situ)
- Zfp553: (TS23, RNA in situ)
- Zfp566 (zinc finger protein 566): (TS23, RNA in situ)
- Zfp574: (TS23, RNA in situ)
- Zfp592: (TS23, RNA in situ)
- Zfp60: (TS23, RNA in situ)
- Zfp606: (TS23, RNA in situ)
- Zfp612 (zinc finger protein 612): (TS23, RNA in situ)
- Zfp62 (zinc finger protein 62): (TS23, RNA in situ)
- Zfp623: (TS23, RNA in situ)
- Zfp626: (TS23, RNA in situ)
- Zfp628: (TS23, RNA in situ)
- Zfp639: (TS23, RNA in situ)
- Zfp646: (TS23, RNA in situ)
- Zfp653: (TS23, RNA in situ)
- Zfp661: (TS23, RNA in situ)
- Zfp668: (TS23, RNA in situ)
- Zfp672: (TS23, RNA in situ)
- Zfp687: (TS23, RNA in situ)
- Zfp688 (zinc finger protein 688): (TS23, RNA in situ)
- Zfp692: (TS23, RNA in situ)
- Zfp740: (TS23, RNA in situ)
- Zfp760: (TS23, RNA in situ)
- Zfp764: (TS23, RNA in situ)
- Zfp777: (TS23, RNA in situ)
- Zfp780b: (TS23, RNA in situ)
- Zfp787: (TS23, RNA in situ)
- Zfp821: (TS23, RNA in situ)
- Zfp825: (TS23, RNA in situ)
- Zfp9: (TS23, RNA in situ)
- Zfp90 (zinc finger protein 90): (TS23, RNA in situ)
- Zfp91: (TS23, RNA in situ)
- Zfp92: (TS23, RNA in situ)
- Zfp937: (TS23, RNA in situ)
- Zfp94: (TS23, RNA in situ)
- Zfp991: (TS23, RNA in situ)
- Zfpl1 (zinc finger like protein 1): (TS23, RNA in situ)
- Zfpm1: (TS23, RNA in situ)
- Zfr (zinc finger RNA binding protein): (TS23, RNA in situ)
- Zfx: (TS23, RNA in situ)
- Zfy1: (TS23, RNA in situ)
- Zfyve16: (TS23, RNA in situ)
- Zfyve27: (TS23, RNA in situ)
- Zfyve9: (TS23, RNA in situ)
- Zhx1: (TS23, RNA in situ)
- Zic1: (TS23, RNA in situ)
- Zic4: (TS23, RNA in situ)
- Zik1: (TS23, RNA in situ)
- Zkscan1: (TS23, RNA in situ)
- Zkscan16: (TS23, RNA in situ)
- Zkscan17: (TS23, RNA in situ)
- Zkscan3: (TS23, RNA in situ)
- Zkscan6: (TS23, RNA in situ)
- Zkscan8: (TS23, RNA in situ)
- Zmat2: (TS23, RNA in situ)
- Zmat5: (TS23, RNA in situ)
- Zmiz1: (TS23, RNA in situ)
- Zmiz2: (TS23, RNA in situ)
- Zmym3: (TS23, RNA in situ)
- Zmym5: (TS23, RNA in situ)
- Zmynd19: (TS23, RNA in situ)
- Zmynd8: (TS23, RNA in situ)
- Znrf1: (TS23, RNA in situ)
- Zpr1: (TS23, RNA in situ)
- Zranb1: (TS23, RNA in situ)
- Zranb2: (TS23, RNA in situ)
- Zscan20: (TS23, RNA in situ)
- Zxdb: (TS23, RNA in situ)
- Zyx: (TS23, RNA in situ)

Further genes annotated to more specific terms (276):
Negr1 Por Met C130073F10Rik Id1 Cdc42 Sox9 Kdr Scrib Krt23 Gclc Plekhh2 Idh1 Nphs1 Lrrk2 Il6ra Bmp4 Clic5 Niban1 Hes1 Pcdh15 Srgap1 Rian Hmga1b Gpi1
Ptpro Nectin2 Tspan18 Lrrn2 Robo2 Rora Kif5c Mcm7 Vcan Ptn Fn1 Arhgdia Irx2 Trp53bp2 Cdc14a Fgfr2 Celsr1 Six2 Kcnk1 Hoxb5 Cd2ap Frzb Ano1 Slc25a3 Bcl9
Cecr2 Pygo2 Plat Saa2 Aldh1a2 Vdr Sfrp2 Got2 Synpo Dvl1 Nkx2-4 Frs2 Adgra3 Mapk3 Arl5a Nedd4 Adamts16 Prss8 Mki67 Aldh9a1 Gadd45a Foxc2 Cdh1 Cbln4 Dzip1
Pard3 Kremen1 Tbc1d14 Ca4 Itga8 Bcl6b Map3k7 Fjx1 Gas1 Tmem100 Gata3 Etv5 Slc12a2 Lrp6 Mgat5 Traf7 Adk Itga3 Pard6b Lig1 Gcnt1 Mir9-2hg Tdrd5 Smad1 Fgf8
Tmod3 Hmga1 Cxxc4 Uqcrh Emcn Jun Cdh4 Magi2 Stac2 Gsdmd Ctnna1 Slc12a8 Bicc1 Enpp2 Clcn5 Retreg1 Ap1m2 Dkk1 Zfp87 Podxl2 Ncam2 Dstyk Lamb1 Mapk1 Eya1
Frs3 Rcc1 Gm3134 Ggt1 Cep164 Tfrc Cyp1b1 Amer1 Aldoa Acat2 Efnb2 Sox11 Dpp4 Ezr Bmp7 Nampt Vwa2 Ncam1 Sorl1 Trib2 Map7 Csnk1g2 Fstl1 Kcnj1 Gart
Gpx2 Me3 Nectin1 Amer2 Myc Rbm47 Ldha Dcdc2a Aldh7a1 Cadm1 Rassf2 Rab11a Dld Arhgap24 Npy Pax2 Pcp4 Ntn1 Gpc3 Bmp2 Gprc5c Tle5 Clu Amph S100g
Nphs2 Tbc1d8 Arf6 Coxfa4 Rtbdn Vasn Nid1 Pamr1 Apc Fosl2 Prkci Stx3 Iqgap2 Iqgap1 Efnb1 Rab11b Pard3b Lmx1b Ugt2b34 Ctnnb1 Slc35a3 Steap2 Lzts2 Cdkn1c Gprc5a
Sim2 Gpsm3 Slc2a9 Nes Wnk4 Pcdh19 Dkk4 Extl3 Fgfr1 Rac1 Rab17 Gpc1 Sema3g Kank1 Lgr6 Nuak1 Snrpb Csnk1a1 Mtor Vangl2 Agtr1a Sirt1 Prnp Foxd1 Dnmt1
Optn Mtss1 Cxcl12 Papss2 Sort1 Pi15 Dach1 Eda2r Mdk Ppm1l Gja1 Sgip1 Myo5b Nek1 Npr3 Dusp6 Aqp1 Podxl Dvl3 Angptl2 Ctsh Anxa13 Frmd5 Fhod1 Elavl1
Mapt Prdx1 Cycs Rhpn1 Gsr Svopl Npnt Cldn6 Sema4d Zeb1 Emid1 Lamc1 Fzd3 Slc25a5 Ube2k Slc32a1 Ywhaq Slit2 Pdha1 Gcsh Pcsk9 Ace Abr Mtcl1 Wfdc2
Nectin3
